Cell type: Progenitor cell, Kidney
Species: Homo sapiens
Database: CellMarker 2.0
Cell Ontology: CL:0011026
Papers: Whole genome DNA sequencing provides an atlas of somatic mutagenesis in healthy human cells and identifies a tumor-prone cell type. Genome biology 2019 (PMID 31849330) | Aqp2 + Progenitor Cells Maintain and Repair Distal Renal Segments. Journal of the American Society of Nephrology : JASN 2022 (PMID 35318267)
Tissue: Kidney
Condition: normal

Marker genes (5):
- NOTCH1 (notch receptor 1): experiment (PMID 35318267)
- PAX2 (paired box 2): experiment (PMID 35318267)
- CD24 (CD24 molecule): experiment (PMID 31849330, 35318267)
- B1B2: experiment (PMID 35318267)
- PROM1 (prominin 1): reported as CD133; experiment (PMID 31849330)
